Disease: Familial Natural Short Sleep 2
Species: Rattus norvegicus
Database: Rat Genome Database disease ontology annotations
Identifier: DOID:9006450
Synonyms: ADRB1-RELATED DISORDER; FNSS2
Parent terms: is a Short Sleep
Evidence codes: ISO sequence orthology

Genes annotated directly (1):
- Adrb1 (adrenoceptor beta 1): ISO from ClinVar; ISO from OMIM
